GO term: spermine biosynthetic process
Species: Xenopus tropicalis
Database: Gene Ontology annotations
Description: The chemical reactions and pathways resulting in the formation of spermine, a polybasic amine found in human sperm, in ribosomes and in some viruses and involved in nucleic acid packaging.
Identifier: GO:0006597
Synonyms: spermine anabolism; spermine biosynthesis; spermine formation; spermine synthesis
Parent terms: is a polyamine biosynthetic process; is a spermine metabolic process
Aspect: biological process
Evidence codes: IBA biological aspect of ancestor; IEA electronic annotation

Genes annotated directly (2):
- sms (spermine synthase): acts upstream of or within, IEA | involved in, IBA
- amd1 (adenosylmethionine decarboxylase 1): acts upstream of or within, IEA | involved in, IBA
